Organism: Mus musculus
Source: Mouse Genome Informatics, Mammalian Phenotype annotations of single-gene genotypes

Genes whose perturbation gives this phenotype (5):
- Vamp2 (vesicle-associated membrane protein 2): Vamp2<tm1Sud>/Vamp2<tm1Sud> PMID:18703708
- Nr3c1 (nuclear receptor subfamily 3, group C, member 1): Nr3c1<tm1Gsc>/Nr3c1<tm1Gsc> PMID:7628695; Nr3c1<tm1Gsc>/Nr3c1<tm1Gsc> PMID:10357937; Nr3c1<tm2.1Gsc>/Nr3c1<tm2.1Gsc> PMID:10357937
- Chgb (chromogranin B): Chgb<tm1Ribo>/Chgb<tm1Ribo> PMID:20089903
- Stx1b (syntaxin 1B): Stx1b<tm1.1Sud>/Stx1b<tm1.1Sud> PMID:18703708
- Egln3 (egl-9 family hypoxia-inducible factor 3): Egln3<tm1Pjr>/Egln3<tm1Pjr> PMID:18332118

Further genes annotated to more specific terms (5):
- Ret (ret proto-oncogene)
- Erbb3 (erb-b2 receptor tyrosine kinase 3)
- Cyp11a1 (cytochrome P450, family 11, subfamily a, polypeptide 1)
- Slc23a2 (solute carrier family 23 (nucleobase transporters), member 2)
- Vgf (VGF nerve growth factor inducible)

Phenotype: abnormal adrenal chromaffin cell morphology
any structural anomaly of the neuroendocrine cells of the medulla of the adrenal gland that are innervated by the splanchnic nerve and that are responsible for epinephrine and norepinephrine secretion
Identifier: MP:0008504
Synonyms: abnormal phaeochromocyte
Parent terms: is a abnormal adrenal medulla morphology; is a abnormal neuroendocrine cell morphology
Child terms with annotated genes: abnormal adrenergic chromaffin cell morphology (4); absent adrenal chromaffin cells (1); abnormal noradrenergic chromaffin cell morphology (1)
